Organism: Mus musculus (genes given as human orthologs)
Source: Harmonizome dataset ENCODE Histone Modification Site Profiles (part 1 of 3)
Set type: histone modification site profile
Association: gene-histone modification site profile associations by modification of histone near gene in cell line
Measurement: histone DNA-binding by ChIP-seq

Genes (8038):
PLCXD2, ZNF444, ABCB8, B9D1, RANBP9, GNL1, ZNF14, CLCN3, EPC2, RCN2, TRAPPC3, ST8SIA6, CCDC47, EXOSC1, ELP3, APOO, BMAL1, FRMD6, XRCC2, SGO1, LAMTOR1, ADRB3, SNORD49A, MARVELD2, TMEM163,
HACD4, NEURL1B, FAM131B, KATNIP, XIAP, C1GALT1, S100A6, RAP1GDS1, FJX1, RPS6, TCF25, TBC1D12, SYT5, CRMP1, PTPN6, BLOC1S6, KCTD13, NFIC, SNORA33, PLAT, FGF11, TRMU, DYNC2I1, IFITM5, SAA3P,
KMT5B, C2orf81, ATP6V1H, EVL, MRPL57, PAIP2B, MAPKAPK3, HSPA13, VPS26A, KCP, SLC51B, TPT1, AHR, CFAP100, TUG1, VARS1, ANAPC10, FICD, PEG10, RWDD2A, RHOU, USP53, FXR1, RHBG, INSL3,
SETD4, LYPD3, PTPN14, HVCN1, NGB, TSPYL5, GAS6, KREMEN1, CEP120, ZBTB40, POLR1G, SRP19, ITIH4, RARS1, ELAVL4, MOV10, NR1I3, LY6E, ASRGL1, PRKCA, KIAA0825, ACVR2A, LDAH, MT4, GFI1,
NKAIN1, SRP54, PKD2, BTN2A2, PROX2, VKORC1L1, MRPL13, ABCA2, BST2, MOS, COQ2, CCDC50, LTA4H, DSTYK, SUMF1, MANEAL, CEP41, NPTX1, PURB, BTD, CYCS, SGMS1, PRPS2, PCDHGC5, CDCA7,
IFNLR1, ETHE1, ACAP3, KNL1, CRACDL, CDYL, CADM2, PCMT1, THSD1, OSBPL6, NCSTN, AFG2A, ADD3, GFY, PRIM2, PLK5, RTCB, PRMT6, SSR1, CALD1, HLTF, SPATA33, OPRL1, APBB2, RASSF4,
SLC38A9, GMIP, FANCB, C22orf23, DEPTOR, NIT2, UBXN2A, BKGD, VPS4B, CLIC3, UTS2R, TNFAIP2, DNAL1, ZNRF4, COX4I2, CCDC102A, NT5DC3, TNP1, GPCPD1, MTERF3, GAL3ST1, ICOSLG, C10orf62, DDX60, IL17D,
SLC45A1, SLC66A3, DZANK1, BEX1, PHF20, CYP7B1, ARL6, DNMT3A, SCAMP2, MFRP, GSTM1, ASXL2, USP16, CEP192, TMEM88, PYROXD1, MIR574, UCHL3, MAP7D2, SHANK3, RAMAC, HAPLN1, C12orf56, REL, ADGRG7,
LDHB, PAQR7, CHSY3, CD7, MPHOSPH9, TRAF3IP3, ABCE1, TRIM46, SPRY1, MIR599, ELOA, PLEKHF1, DNAH8, KLHL8, WNT11, MGARP, CDKN2C, PSMD11, RAB38, UBE2Z, AFG2B, IFT52, APOC4, MEIOC, CEP85L,
FANCC, LRRN4CL, FOXD4, CAPN11, NRGN, TOR2A, ARID1B, RND1, TGFBI, PRMT2, DAZAP2, CCNE2, R3HCC1, PSMB8, TSPAN6, PRDM2, DCDC2B, METAP2, C3orf70, MBTPS2, CCNQP1, SLC35D4, HAP1, MOGAT2, UTF1,
RPS6KA1, CXCR4, STX16, E2F8, ABCG4, CYGB, PRKCE, MCM7, PDE12, PLD1, C1orf53, RAP1B, SFSWAP, PURA, MAP4K4, TEX10, TP53BP1, CALHM6, SHC4, KLF2, WDCP, ALDH3B2, SPEM2, FAM169A, VMAC,
PCNX2, CACUL1, AMMECR1L, SEMA4C, FOXO4, LY96, SLC40A1, VDAC3, SEZ6, EID2B, IFT57, EFR3A, TMEM126B, C19orf67, YJU2B, TEFM, TCAF2, SAR1A, MGST2, ESCO2, NECTIN1, DRAXIN, RRAS2, GEMIN2, CARD9,
LNPK, ZNF282, SNORA17A, EIF4E, HIKESHI, NUP93, STRN, CDCA7L, CBR3, EXD2, ALDH8A1, SLC25A32, ARL9, PIMREG, ACOT9, EMC7, TMEM86A, PLEKHB2, MVD, IQSEC1, SERGEF, CYP4F22, CCT8, CNIH4, YTHDC2,
CHCHD7, EIF2B2, CD48, NID1, UQCRQ, CCAR2, NT5M, SUB1, METTL13, ELMOD3, ZNF146, RPGR, SNORD22, NLN, ZNF780B, LIN54, IGHMBP2, TRIM11, RANBP3, IGF2, SYNJ2, ART1, TMEM126A, PDLIM2, METTL3,
SCRT2, CCNJ, PHYKPL, CCL17, STAMBPL1, ZNF507, DCTN5, RPS25, DNAJC19, IMPACT, VWA3A, MIR188, TBX10, FLYWCH2, ST14, EFNA1, BUB1B, ADAMTS17, GSTZ1, XIST, MTX2, MIR219A2, PDE4DIP, DPY19L3, URGCP,
CPEB4, ATP5PF, LSM2, CPNE9, XAB2, DXO, RILP, TPM4, CMSS1, THOC7, SNED1, YIPF6, OCSTAMP, DYDC1, ARHGEF9, PLEKHA5, LIAS, PCNX4, CIROZ, LRRC63, DCPH1, SAP30L, DPH5, GSTM2, SULT4A1,
GJC1, MRPL27, RPL30, PLSCR3, GADD45G, PLLP, TSPAN17, MKKS, SUN3, DNPH1, GLA, CIPC, EMC3, MAP3K3, LANCL2, FOXJ3, NFS1, FOXO6, PKD1L3, PALM, DYRK2, CIZ1, MIR3960, TAF9B, RNF128,
IRAK3, KIF7, TEX9, HEY1, DUSP9, THUMPD2, CUL7, SNORD33, STXBP1, TGOLN2, TK2, VPS53, TFAP2E, SSB, PREP, AHCYL2, TRIM62, RBPMS, THEM4, PLD2, DHCR7, EFNA5, TFAM, GALNT4, ZCCHC14,
ATP8B2, DTD2, NTHL1, SNX7, SMAD6, CKAP2, MIXL1, CAPN1, SLC25A26, SMAD4, SPATA4, TMEM218, TMTC2, GPR150, SPRY4, DYNC2LI1, STMN1, GGH, HCFC2, TUBA1A, NUAK1, EXOC6B, CA5A, HSCB, PAIP2,
TST, COQ8A, ALDH7A1, RAD51B, PCDH1, LYPD6B, ZNF770, SLC44A5, VKORC1, RPL37, CAST, ASB3, PEPD, PFKFB4, TMEM205, S100PBP, CLK1, GNAI1, PKP2, CHST14, GRIK4, PPM1N, SERPINB6, HIPK3, BCL2,
TNFAIP3, SLC27A6, POLR2K, MEGF8, AKAP8L, PRR7, S100A10, ERI2, BCLAF3, DLD, GNPDA1, PHF21A, DNMT3B, ELP4, VPS35, FER, PPRC1, GLRX3, SIRT1, ARG2, ANKRD13D, GGACT, HEATR5A, SEMA5A, KLHDC1,
NFKBID, MOB2, RFK, TTLL11, ZNF420, SDS, TMEM74B, MGA, PDIA4, CYP27A1, ARMC10, SYNE2, MIR760, FAM217B, CLCN5, SUN2, SLC2A6, VCPIP1, KRT18, CASK, CXADR, HGSNAT, TMEM94, MSL1, MESP1,
GSN, COPS5, RNF122, MTMR11, CMTR2, PCDHGC3, SGCB, TIPE2, TCF7, NOC3L, IDI1, NLRP6, SDF2L1, NUP62CL, HSPA1A, SHLD1, MRI1, QARS, TNFRSF13C, UNC93B1, RINT1, TRIM35, TBP, FUCA2, ATP6V0A2,
EEF1B2, DROSHA, TRAPPC8, SGTB, MIIP, PIGM, ZFP3, TNFRSF1B, SLC44A3, SFMBT1, SNTA1, ZFP28, COXFA4L3, C1orf50, ZNF395, LRRC27, MAOA, LIMA1, CD27, DDN, C5orf24, SMARCA5, RPN2, KRR1, E2F7,
RIPK2, KHNYN, PLEKHG4, LIG3, SMC1A, SBF2, TYW1, LARGE1, GRB14, UBE2B, PCDH8, PLPP2, PDZD9, TMEM63B, SLC35E3, PRSS57, LRRK2, WDR11, FOLR1, CDCP2, CHAC1, POLM, CFAP77, WDR81, ACSF2,
CNNM1, SART1, ZNF574, RRAGB, AKAP10, EIF2S1, USP30, ANXA3, CLDN3, JMJD4, CLN5, ADCY5, NDUFB8, MAD2L1BP, RBL1, NUDT12, SHPK, ABCD1, DCAF17, STIP1, PKNOX1, ZMYND15, CENPS, CPSF2, XPO1,
BTF3, CTDSPL, GPR162, PPP4R3A, CHST15, GJD3, TANC2, H2AC1, CPSF4L, NAXE, ZNF606, TELO2, INTS1, BPNT1, LRP2BP, MYSM1, HELB, CATSPERG, GPR108, TMEM121B, RUFY1, CALML4, NRDE2, RMDN1, ACTMAP,
ZNF726, ITGA2, CA8, ANKRD12, TUBG2, MMACHC, RAB31, PECR, PHKA1, FGFR4, CRLF2, ANKRD34B, MYNN, PAICS, POLR3K, TMEM266, SDHAF1, SSC4D, SRP72, CCDC159, ERG28, SNURF, HPS4, GNG2, EXOSC3,
SMC2, SMARCA2, ADGRA3, ADAM21, TRAF3IP2, PSAT1, MIR219A1, ZNF180, SNORD61, SCP2, CDADC1, APCDD1, RRAD, MMP14, HIC1, KRT79, CDHR2, DDX39B, CAMK2D, COL5A3, B3GALNT2, TSLIG3C, SCAP, CALR3, TIMM17A,
UPF3B, PIGN, SEC11A, M1AP, FBXO47, CIP2A, BLTP1, FGFR3, EIF1AD, ZNF579, CXCL16, RPLP1, ANAPC7, PLEC, ASB1, INO80, LRIG2, MRPS25, C1orf21, SUPT6H, SAMD4B, ADHFE1, CSNK1G3, DNAH2, PIERCE1,
ZNF511, CLIC6, SLC23A3, GAS1, TRIM3, CHIC1, SNORD19, USP54, SC5D, TSHZ1, HP1BP3, HSPA4, AP3S2, PRRT3, NPC1, EEF1E1, CCR2, FBLL1, SMIM14, YBX1, HYOU1, DDX52, RAB32, SHISAL2B, KAZALD1,
AIRIM, AIFM2, EVI2A, ZC3H12D, PLAA, ANGPTL6, CSF1, HORMAD1, TGDS, RAB11FIP3, TRIM6-TRIM34, CMTM4, UTP15, KCNG2, PFN2, MDC1, FKBP2, SMURF1, EIF2A, TMED6, PBX1, RET, PARK7, CCP110, ZMYM4,
IQCH, ENOX2, GTPBP8, FOXB2, CRIM1, PROSER2, ZNF433, PSMB11, TTC28, DOLK, P4HTM, DNAJC28, ZNF667, FXR2, SMN1, PPT1, MIR9-3, BZW1, GFPT2, FASTKD2, PLEKHM3, MSRB3, HSD17B14, NMI, SOX18,
TMBIM4, BDP1, GRAP2, PACSIN3, KLC2, GRHPR, C8orf88, TRMO, CHORDC1, NKX6-1, PTPN9, SQOR, MUC2, NUP98, MYH11, TBC1D9B, LRRCC1, CHD1, GBP3, MIR205, L3MBTL3, DDX46, OST4, PAPLN, PCNT,
ZFHX3, LPCAT4, VIPR1, UBALD1, USP4, C4A, PGAP2, ANKRD63, PLCG2, RAB33B, MICAL2, TRMT13, C1QTNF6, NPY4R, PRKAG3, PPP1R2, PPM1E, PABIR1, PRKG1, ENTPD5, ZYX, DRC5, MTHFD1L, AARS1, SCN5A,
YPEL5, ZPBP, BATF, ONECUT1, RTF1, GNG4, PRADC1, PDCD11, CCDC138, CHMP7, MAPK7, DNAJC12, FKBP5, ERC1, TMEM184C, INSM1, ZNF653, TCEANC2, PIGX, CCDC127, SRSF5, IARS2, SULT1A1, PHF14, ANXA2,
MAPK15, MRAS, AK7, QTGAL, MX2, POLA2, TRAK1, NUP153, EPHX4, IFT81, ZNF184, LAMC1, TRIM6, NPR2, MTFMT, GPNMB, ANKLE1, RHOQ, CDA, PARVG, IL7R, RETREG1, PTBP3, SCAMP5, HS3ST6,
CCDC34, TRPC1, PGM2, SLCO3A1, CUL1, PMPCA, NELFA, PWP2, PPOX, CYP39A1, CCDC125, IRAK1BP1, TOMM6, NDUFAF4, DNAAF3, CIDEB, F2RL1, WDR41, ATP9A, RIOK1, UBE4A, OPRD1, RHEBL1, COPS3, ABRAXAS2,
SNORA3A, PLIN5, ARHGEF6, ID3, RBIS, POLR3B, CAMTA1, CTSO, ENTR1, SRP9, MARCKS, UGT1A6, ZSWIM3, PRKAB1, TMEM168, PPIP5K2, KCTD12, SMTNL2, UBE2E2, KLHL25, RBCK1, RDH10, COG5, BBS7, KRT8,
GOT1L1, NUDT16, ALPK1, PDE3B, CXCR5, TOX4, RAD9B, ZNF551, OSBP2, FRMD5, CSRNP3, PRPF8, POLR1D, TMEM37, C1orf159, ST6GALNAC6, FAM110B, PHF3, GPRASP2, SCNM1, PIH1D2, GCFC2, CCAR1, TES, TMEM145,
GLRX2, ATP5ME, C9orf72, PDK2, TAOK1, RBBP7, TIMM17B, KBTBD2, ARMC8, ARAF, CRY1, NRIP1, TFB1M, ATP5IF1, BANF1, KCNQ5, MRPL32, MIEF2, SCARB2, RFC4, GTPBP4, APOLD1, MSLNL, TDRP, PLAUR,
CMA1, MACROD2, USP34, PSTPIP1, KBTBD7, PDGFRL, PAIP1, RASL12, RHOT1, KTI12, FLT4, CPNE5, H2AJ, MTTP, OLIG1, HOMER2, CFAP418, UQCRFS1, CYP46A1, MCM9, CFAP52, AIMP1, MIR5100, ARSB, FIRRM,
PIERCE2, COL4A4, PAPSS2, LAMA3, KCTD4, ABRAXAS1, CYB561A3, GPRASP1, DNAH17, KDM1B, GGPS1, A3GALT2, EDNRA, SRL, CENPP, MKRN1, ATAD2, TTK, AP1G2, SFPQ, PLEKHA8, SNORD103C, MAN2B2, SPRYD3, SEBOX,
PFKM, ARMC9, CD63, PLSCR1, LPCAT2, SLC13A5, LGALS4, RWDD3, DDHD2, POC1B, TMC7, SUSD2, SYT13, RASAL3, TPM1, MSL2, CNOT3, CDKL5, RAP2C, EXOC7, NUP37, HFE, MAP6, TAS1R3, MARCHF9,
ZNF7, CBLN3, TEC, KIF4A, ARHGAP15, PSMA1, MPP1, BBS10, TARS1, TEKT5, TESC, SETD6, RSPH3, UNG, RBBP5, ZC3H3, RASGEF1A, MIB1, FRA10AC1, ANXA11, BHLHA15, TRIM37, SEPSECS, DOCK2, FBXW10,
QNG1, CCZ1, JPX, RAD18, YPEL2, TSPAN5, SPG7, NDUFAF2, CAMK1, PSMA2, LIN37, KCNU1, CTBS, FLVCR2, SLC4A8, GLMP, FOXA3, PNMA2, MTERF2, SELENON, ACOT13, ICMT, VPS26C, ZBTB4, ZNF212,
ZNF799, CXXC1, PCSK7, ZC3H7B, NDUFB11, ATP9B, REC114, PPIH, ERLIN2, NAT10, C11orf65, GPRC5B, CSTF3, CYS1, MEDAG, DLL3, MECP2, IKBKB, SOAT1, BCL9L, H2BC12, OBSCN, OPHN1, APOBEC2, CELSR1,
AMN, MFGE8, TAF7, FAAH, SLC1A3, SPIRE2, ESPN, CBY1, DTX2, GNG7, PALD1, C5orf34, PRSS33, GTF3A, ENTHD1, NOA1, IL21R, MTMR9, ARAP3, PDCD5, AARS2, GLP1R, NOAZFP, PKD2L2, INSL6,
PYGM, GPER1, PCDHGA11, ZNF438, OR52A1, KIF26B, ASB15, TAF1B, ZIC5, SLC39A10, RADX, SLIT2, GTF2H1, DUSP2, COQ6, F2RL3, MIR34A, ZSWIM7, NME2, SREK1, ZNF558, MFSD1, YTHDC1, CCDC61, OTUD1,
XYLT1, NRN1L, MED30, ATG5, ARHGEF1, TSSK3, SUCLA2, IRS1, LGR6, RNF169, KCNN3, TERT, F8A1, CDC37L1, ADAMTS10, ASGR2, UTP14C, NFAT5, CPLX2, NDUFAB1, PFDN2, POM121L2, ARID5A, NCEH1, PLIN3,
CALCOCO1, DNAH11, C6orf118, SYNM, NRCAM, SOX7, HACD2, DNLZ, UBE2J1, BCL10, PRDX4, ANKRD55, PGAP4, TFCP2, SLC27A1, AMPH, LMAN2, RING1, GYG1, REXO4, TNF, MED28, HAO2, KLF4, HMGN1,
SNORD49B, CLCF1, PTPRN2, DHX35, KCNB1, CCDC89, CEP63, NPPB, SLC22A6, TMEM54, GAPVD1, NCAPG, NUBPL, PLK1, H1-10, ELAC1, CD80, FOXP2, TRIM21, PAQR8, DPEP2, HTR2A, IGFBP4, RSPO4, OPTC,
PDZD4, HRCT1, MCEE, PEX2, SMG7, ZGRF1, PRKCI, GCNT4, MRPL51, LPGAT1, SLC29A4, FMN1, CTTNBP2, RNF103, SLC60A1, TOP3B, MCM10, UPK2, SPTLC2, TAP1, TBC1D4, PLA2G10, MRPL39, HSPA1B, SLC35F5,
PTCH2, NSDHL, SYT12, SLAIN2, NSUN6, MIR17HG, TSPAN12, KIDINS220, FDX1, TFDP2, KIAA2013, NNAT, ZNF91, PATJ, BICD1, BTBD9, ZC3H10, RHOJ, DGUOK, SNORD100, RPL18, EIF2B5, SEC31A, ASAP2, PPP2R2D,
POLB, CPT1A, NDUFB3, GNG8, CADM4, SP7, DGAT2, GANC, TPX2, HPS6, KIF20B, RPS6KC1, SUV39H1, CPEB1, ENPP4, THAP12, TMEM89, WNK4, PTGR1, DNA2, ZBED5, THEMIS2, FANCI, CCNH, TMEM200B,
ALG1, CPED1, TSPAN2, RNF182, ARHGEF10, EPRS1, DHX40, ANKRD52, SNORA69, YIF1A, NANOS2, COPZ2, FMNL3, FAM135A, TMTC4, MMP28, FLYWCH1, TOR3A, AXL, SCGB1C1, SEC23A, TTC3, PPP2R1B, SNORD87, GPT2,
BRAF, APBB1, CAP2, SSR4, RAB33A, HKDC1, GRIPAP1, HNF1A, TAF9, CKLF, SH3TC2, BBS12, ALG13, CAP1, XK, JUN, TRIO, ZNF687, MELK, RASGEF1B, VPS45, PDK3, PSMB6, EMC9, F10,
IL6ST, NANOG, SLC25A5, TANC1, LAGE3, JAKMIP1, L1CAM, ATF3, C8orf58, CLSTN3, SUSD1, EFCAB7, GPD1L, MSRB2, ZDHHC3, CSTF2, SCAND1, LRP11, ATP1B1, PARD6G, SYNE4, MRPL33, CDC50B, CYBA, HMOX1,
ANKMY2, ITPKA, ELP1, GOSR1, HIF1A, CIAO2A, HPCA, HDAC4, TMEM47, ABHD6, SNORD57, CCDC122, PDE7A, TCEA2, LST1, NKX6-3, ETFA, MYL7, ADRA2A, MTFP1, NIFK, RNF40, C16orf46, CCDC141, CA5B,
ZDHHC2, RMND1, ESF1, USP11, CIMAP1A, ZNF267, GEMIN8, PKDREJ, SH2D4B, DCP1B, TRA2B, ALG6, DMAC2, SARM1, PTPN3, SLC39A2, PEX7, CTPS2, MSN, TTI2, WAC, L3HYPDH, MAPKBP1, COXFA4L2, SNRPC,
NFATC2, GPRC5A, FANCD2, VDR, AGBL2, RHBDL3, RPA3, ZMYM1, GPC4, TMEM242, ST3GAL3, SSBP4, EPHA1, FEZ2, ATP6V1C1, FABP1, SBK1, POLR1C, IER5, BTBD3, ACAP1, CUEDC1, CEP164, PIGH, ACLY,
EFEMP2, GPAT2, DNAJC8, TACR2, KLHL36, TRPM6, DLL4, APOBR, MIR326, DPYSL5, B3GNT3, SLC18B1, NXF1, YKT6, ELOVL2, NAGPA, AVL9, TMC4, CAD, GP1BB, TMEM158, CCNO, USP22, C3orf52, CHMP1A,
PRUNE2, ACADM, PREPL, FCHSD2, PCSK6, NDFIP2, CDC42, NUP214, CHD3, NT5C3B, CA11, OS9, RETSAT, QTRT2, USHBP1, DPP3, TVP23B, DPH6, CD3D, EXOC3, PLXNA3, LMBRD1, CLPTM1L, MAP2K5, SF3B6,
NDUFA1, DEAF1, SDCBP, STT3A, MYCN, DHRS7B, CENPF, KCNC4, STK38L, COX5B, DNAAF6, GPC3, ST13, NAB2, ITIH5, FTSJ3, USP20, VRK2, ACTL6B, FMO1, RPP21, MAP3K1, CHRNB4, ANKRD16, NET1,
GLOD4, MPL, SMIM7, EDARADD, MRNIP, REPS1, ZNF274, NR4A1, YWHAZ, CUL5, LOC102723903, POGLUT1, LHX1, NID2, EPHB3, ARL2BP, EIF3C, FYB1, DENND1A, CHD6, ARHGAP30, CPNE3, ANAPC16, NTPCR, KYAT3,
CHRNA10, ITPRIPL2, EFNA3, PPP1R3C, DISP2, CCM2L, HOMER3, ZBED3, PRKAR2A, MAPT, STOX1, OTX1, NEUROG2, DFFB, MIR192, ZNF382, BFAR, ZNF384, CDK18, PNMA8B, GRAMD1B, DAZAP1, EED, FES, MICAL3,
PLEKHG6, ZSCAN10, GSTT1, LGALS8, RAB44, CPNE7, TFCP2L1, IFT122, ZC3H8, GPAT3, PKP4, WDPCP, CCDC39, ORAI2, KLHL32, RNF113A, SCIN, CCDC91, MFHAS1, LRFN1, ADAMTS3, ARHGAP10, DNAH6, POLE2, TEP1,
UQCC6, LRRC61, PRPF40B, BET1, ITPR3, YEATS4, HESX1, SNX29, BNIP1, MORC2, ZNF397, HPCAL4, OSBPL8, RHNO1, EMD, CLEC4G, GTF2H3, ZDHHC6, HENMT1, LARS2, SNN, NDUFA3, ATP5F1A, PGPEP1, ZNF585A,
CIMIP5, PITHD1, FRRS1, HDAC6, LAYN, CACNA1S, ANAPC13, WDR5B, MED31, CALCRL, WASF3, TRRAP, SPINK4, RHOB, CCNG1, MRPL11, HEG1, DOCK4, TREML2, USP9X, RAB11FIP4, GCGR, NSUN5, AKR1A1, CDC14A,
MMUT, SPCS1, DENND1B, RIC1, RSL24D1, CLK2, ZNF669, SERINC5, MMP21, BUD13, DNAI7, ANAPC1, KIZ, DNAAF5, SLC29A3, SINHCAF, MYBPC3, INTS2, CENPV, GAS5, CDKN2D, TIMM9, BAIAP2L1, BAG4, CFAP74,
NXN, MZF1, PPCDC, TEX44, CCDC57, SRP14, ATP2C1, CREB1, ACTR3B, GOT1, CIAO2B, LDLRAP1, DNM1L, EBF3, ZFAND4, C20orf173, SERINC2, CPNE2, NRL, KANSL1L, RBMX, AMER1, PSMG1, VWA5A, KIF5C,
ECHDC3, SEC24D, AKAIN1, LYSMD2, MTARC2, INO80C, APPBP2, ATP8B1, PPIL6, CYP4F3, NEDD4L, RIOX1, KCNJ2, CETN3, ERP44, LRRC4, LCT, CCHCR1, AFAP1, ZGPAT, MAT2A, NPTXR, FOXD3, BFSP1, RELN,
GSTO2, ATRX, ADAT2, UTRN, BEX4, FCER1G, SRM, NOP9, ZC3HC1, COA3, POLDIP2, EIF4E2, PDE2A, TPBG, AS3MT, DDX10, PGD, CCNF, SYT2, NME5, SERF2, P3H4, HTATSF1, CD46, SPDL1,
IRF2BP2, CDC42BPB, RALGPS1, SMYD2, FAM91A1, MYOM3, MZT2A, ACP2, ERBIN, SEMA3G, DUSP12, DENND1C, BLCAP, ATG13, RAB7B, PAPOLA, MTRFR, CTSE, MEGF6, ARID3A, EBAG9, UBL3, DGKE, AIF1L, GLTP,
GNG12, VTA1, TBCB, BHLHE41, LMTK1, RNF144A, CAMK2N2, CEP97, RBM33, ASNS, ZNF704, DANCR, STAM, MAP3K12, CLEC18A, SELENBP1, FANK1, LRRC39, STXBP5L, ZC3H12C, NIN, PHAX, JPH1, MMP23B, COPB2,
CCDC40, ITGB1BP1, MTERF1, FGD6, L2HGDH, MUTYH, STX2, LITAF, EBF1, ZNF583, RBM39, TRMT61B, CDK5R1, NUCKS1, CEACAM1, KLHL15, DRC2, LIAT1, ERCC6L2, DIS3, UTP25, MEIS1, MMP17, LHX3, LRGUK,
DDX55, COMMD10, SERPINC1, SETDB2, TMEM50B, MYO19, BMS1, XAF1, TIMM8A, ITGAV, ABCF1, FBXO5, MAPK4, PDPR, RFTN1, CTNNAL1, DPM3, GBP7, STX3, NBN, AGT, MAPK11, FBXO27, FBXO8, GLB1,
TLR2, GABRB3, EIF4E3, ZBTB6, SYP, ZNF729, PLSCR2, RPS14, HLA-E, UNC5B, TNFRSF4, FAS, AGO4, TCEA1, DPH7, TIMM50, SLC35E2A, GUCA2A, NHERF2, ARHGAP18, GRWD1, DUSP16, HEXA, HMGN5, EEF1AKMT3,
ERGIC1, DTX3L, TWF1, RNF32, MYCBPAP, PEX19, TXNDC5, AAGAB, GPR21, SERHL, PHC3, FIGLA, CBX8, CLMN, TMEM229B, DCBLD2, TMEM109, SLC7A6, NOTCH1, ARPC1B, TMEM101, CELF6, DPCD, HSPA4L, UBOX5,
PSMC2, USP51, PIKFYVE, ZNF329, MIB2, CNPY3, RTL6, LRIG3, FXYD7, EXO1, CHID1, MADCAM1, RWDD1, FZD4, GRIN1, ZPBP2, COG1, CLN3, TLX2, PLEKHH1, RASA4, STIL, FOXC2, P3H3, PIGP,
ARHGEF26, DNAJB9, PCBD1, GCA, C6orf141, TRMT5, ABCD2, KIAA0586, CWF19L1, DCAF4, DUSP4, BAZ2A, LRRC75A, LAMTOR2, DPP7, CRNKL1, UBC, MCRS1, FZD9, MAP1LC3B, RANBP17, PCP4L1, CABCOCO1, SHISA8, PFKFB1,
SARNP, ATRN, ACP3, YARS2, SLC35D2, BOK, CCDC126, PIP5KL1, STK26, MMP9, MRPS31, RHOD, MCPH1, GPIHBP1, FBXL4, HDC, EBNA1BP2, RRAS, JUP, KDELR3, TMEM132B, PTPN22, PRPH, LMAN1L, APOBEC1,
ARHGEF4, DOCK9, DLEU7, CEBPG, SH2B2, UBTD2, WDFY2, BABAM1, SFXN5, YIPF5, QPCT, OTULINL, UBE2D2, HMGN2, HMGXB4, TENT5D, MINDY4, SUCLG2, ZNF208, CDKL4, MIR450B, CNOT1, ADAM19, KLHL24, SIK3,
ROCK2, MBTD1, ZNF761, SIGLEC1, TMEM39B, COA6, GPR160, DRAM2, MFSD11, DTX3, SRR, CHTOP, C2CD3, MYPOP, PAPSS1, PPP1R12B, POLR3D, TMEM106C, MED12L, ZNF652, ARL14EP, NHERF1, HAUS3, UBA2, MPV17L2,
ELOB, DNASE2B, PRSS8, SIM1, CEL, ZNF277, STX7, CAMK2N1, SMO, CREBL2, CC2D1A, GPR25, ECHDC1, GLYR1, RB1, FBXO2, NEMP2, PAGR1, GLTPD2, UQCRB, TMEM143, ACYP2, NR3C1, POR, PPA1,
RAMP1, CAMK1D, INA, NUDT14, OSMR, HCLS1, STYX, ZNF326, SCO1, LRRC10, ARRDC1, BLZF1, FAM169BP, ZNF436, SNORD93, STAC2, JRK, LRATD2, DLGAP5, NRDC, UBTD1, CKAP2L, CEP104, MED26, CRPPA,
EAPP, CYB561, EFCAB8, SMARCC2, RINL, ASCL4, RFXAP, SOS2, PRICKLE1, SETMAR, EMID1, CCSER2, PPP1R9A, HINT3, EFHD1, MLLT6, HSF4, AIRE, NXPH3, SKIC8, SOX6, PDE4A, HS3ST3A1, DACT1, ATF7IP,
ULK3, TMEM248, SLTM, PNRC2, RCCD1, HIRA, POLR2F, POMGNT1, ERCC3, RAB20, DCLK2, C19orf53, SS18L2, SH3GL1, MON2, RNF6, ADAM33, SYDE2, FAM241B, SRGAP2, PIK3R6, MAP3K9, CSGALNACT1, TCOF1, MTG1,
ZNF8, SWT1, METTL1, CLCN7, PSMG4, TMEM154, CD9, LSG1, SLC22A13, PAFAH1B1, CTIF, IFT74, RUBCN, PI4K2B, TRUB2, CHD5, WDR12, NPHP4, OR51B2, OLIG2, RAB36, PRICKLE3, RAD23B, ONECUT3, TMEM53,
SLC36A4, TMEM186, HOOK1, HARBI1, TRPC2, HSPA9, TMEM71, TRIM5, TEX19, SNX24, PUS7L, CPM, ELP6, HMOX2, MEAF6, MLLT3, ALAS1, KHDC3L, PPP1R11, AMOT, PIGF, MTRF1L, TBC1D9, NAALADL1, ATMIN,
GLT8D1, SLC67A1, RLIG1, WDR73, ZKSCAN7, RBM15, NDUFB4, CCNC, QSER1, PHF20L1, A4GALT, NDRG1, TMEM41A, IKBKE, PDP1, MTSS2, SIPA1L1, ANKLE2, ARHGEF37, IDNK, IL17RD, ABCB7, MUC13, ANKZF1, FYTTD1,
ITIH1, CD247, ZNF280B, UHRF2, MBLAC1, SLC25A4, TRNT1, IGF2R, PPDPF, MIR16-1, SLC9D1, DEPDC7, TM4SF5, TMA16, WDR93, NKX2-3, PCMTD1, AGA, PTS, GCNT7, PCCB, HELZ, NNT, BRI3, FAAP20,
SEMA7A, ZBTB16, OSTF1, MED15, SPINK2, CRKL, NTF4, DAP, USH1G, MCMDC2, FSTL5, AP3B1, SELENOP, SYNC, ACAA2, PIK3IP1, TRMT10B, ARMC1, STAU2, CEPT1, C10orf88, GNAZ, FASTKD3, OGG1, RYK,
PPARA, STYXL1, NUF2, ITGA3, EIF2S2, DACH2, LPP, MSX1, TOMM7, NDUFS1, COLEC11, STAT6, ADARB1, TMED3, ITM2B, CCDC158, CHST8, CLSTN1, ALOX12B, HYCC2, MTRF1, ATP5MG, EPN2, MAP4K3, MOSMO,
CAPN10, MSRB1, CASP6, MMADHC, EME1, PLA2G1B, SNORA81, MAST4, MMGT1, BICDL1, BLOC1S2, SCARF2, RIGI, CYP27B1, SPECC1L, EIF2S3, TGFB3, CCDC90B, ZNF746, ZFYVE28, TM4SF19, PGM2L1, CTNS, INPP5K, HADHA,
NSA2, FCGR2A, IMPDH1, CPSF7, TMEM237, NPHP1, MMS19, CIDEA, CHCT1, MIR762, GTF3C1, GUCY1A1, GPA33, IWS1, DUS4L, MYO10, TMEM177, UPF3A, ARRDC4, NOL11, CHRNB1, ZSCAN20, KCNS2, CEP78, SLC13A4,
ZBTB9, RPF1, TIGD4, ADM, MAN1C1, ATXN3, LEKR1, MATR3, ALCAM, IMPA1, PHIP, LCK, SLC25A3, RIDA, ELMOD2, DERL3, FAM167B, MADD, FBXL2, H2AC12, TBC1D32, BNIP3, RPL13, ANKRD49, LIPG,
MYZAP, BCAT1, VPS18, ZFP82, DSCC1, DYNLT2B, TNFSF14, ADAM1B, RPL34, LNPEP, RGS18, FGD4, BLOC1S5, CCT2, TGFB1, PRRG4, SCYL1, MIR20A, RASIP1, TUBB6, CDCA8, MIR200A, TMEFF1, RPL7A, DNAJB4,
RRP15, ZNF383, LPAR6, STRIP2, TAF1D, RAB8A, SQLE, PDHX, ASCL5, IFRD1, SPA17, VPS54, SLC35E4, ALKBH6, SPAG9, TNRC6A, CIT, PPFIBP2, CABP7, FTSJ1, NKIRAS2, LYPD8, CEBPZ, MAMDC2, COMMD8,
CMYA5, C4orf46, ASIC1, EARS2, FGF1, ITIH3, CCDC166, VEZF1, SAMD9L, CDH3, ANXA6, CSNK2A2, SERPINH1, HIF1AN, GMPPA, CSRNP2, HSD17B11, ALPK3, NDUFA9, ENTPD3, MIMS2, NXT2, COX7A2L, CCDC154, MND1,
SIAH2, RPP40, ZBTB45, EVPL, USF3, SNF8, MOB1A, PLRG1, TP53INP2, PSMA3, NEFM, GDA, OVOL2, SACK1F, ZNF416, ZUP1, MSANTD2, LCA5, FA2H, STX18, ART5, GPR75, FAM120B, KCNRG, IFT54,
WEE1, PUM2, SMARCE1, KIF9, CDCP1, TMEM87A, MARS2, BICRAL, KCNC3, GATAD1, TCF19, PDIA6, NFYB, SNX12, AIG1, EIF5A2, GLI1, HELLS, ARL13B, HERC6, GLT6D1, KCNS3, MCOLN2, TRIP4, REM2,
RNFT2, SIRT3, PIBF1, PLEKHH3, NLE1, ZNF443, SIN3B, NUDT15, PFDN1, MXRA7, MOSPD2, AP1S1, TMEM119, SAP130, NVL, RUNX3, VCPKMT, DMXL2, GGCT, LOC81691, PCCA, NMRK2, IL15, ITPA, GPALPP1,
MMP24, RCBTB2, RNF144B, SPATA7, SERPINB5, CA13, IMMT, ARL5C, RNF121, PLCL2, DHRS7, BIK, MCM3AP, TMEM170A, NDRG4, MAP4K1, TAF12, SLC13A2, ESPNL, IRAG1, CDC73, CRYL1, FAM78A, ABLIM2, DDIT3,
ELMO1, APH1A, MASTL, C8G, ZRSR2, FSCN1, LRRC3, CLHC1, ENTPD2, CREG2, OXA1L, PACRG, TMEM14C, DYNC1I2, BRD1, GJA3, ENO4, FUCA1, SIGMAR1, COIL, COPRS, CCDC117, PPP2R3A, DDOST, DOCK5,
SLC41A1, URM1, GREB1L, SATB1, STK39, DDX47, TIPARP, ENDOV, EOGT, SANBR, TNFSF10, STAG3, ANO10, NFATC2IP, TGFBR1, MYO7A, MPZL3, ZNF449, ACY3, ZXDA, CDKAL1, TGM5, AMIGO1, PCBP4, STEAP1,
HJV, POLD2, CARF, VAMP4, GM2A, TTC19, WDR13, TMEM74, DLG4, RAB19, SLC1A4, USP35, KIFC3, SIX5, PIRT, CNRIP1, CERS2, SORBS3, RGS19, APLF, RRAGD, DDI2, PPP1R8, FAABTP, CCDC157,
MFAP3, DHRS1, LTK, MAPDA, PDE5A, CUTA, LAMC3, ARSK, CDKN2A, DYNC2H1, NDUFAF7, ADAMTS13, ZSCAN12, MICALL1, XYLB, ETFB, ETNK2, EPHX3, MR1, CLEC4E, SEC31B, SIT1, SHQ1, SHFL, IL20RB

Gene list: H3K4me1_erythroblast_mm9_1
